SUFU (SUFU negative regulator of hedgehog signaling)
Homo sapiens, RegNetwork

Targets (26):
LGALS3, GLI2, RNF19A, ZNF446, LAMTOR3, STK36, SETDB1, GLIS3, RBPJ, ZNF219, SUFU, NCOA3, MID1IP1, GLI3, PIAS1, ZNF263, PEX26, HNRNPA1, SAP18, GLI1, RCN3, SMO, QPRT, BTRC, HMGA1,
ZNF764
